N,N-dimethylaniline monooxygenase activity
Homo sapiens, Gene Ontology annotations

Catalysis of the reaction: N,N-dimethylaniline + NADPH + H+ + O2 = N,N-dimethylaniline N-oxide + NADP+ + H2O.

Identifier: GO:0004499
Synonyms: dimethylaniline monooxygenase (N-oxide-forming) activity; methylphenyltetrahydropyridine N-monooxygenase activity
Parent terms: is a oxidoreductase activity, acting on paired donors, with incorporation or reduction of molecular oxygen, NAD(P)H as one donor, and incorporation of one atom of oxygen
Aspect: molecular function
Evidence codes: EXP inferred from experiment; IBA biological aspect of ancestor; IDA direct assay; IEA electronic annotation; ISS sequence or structural similarity; NAS non-traceable author statement

Genes annotated directly (6):
- FMO1 (flavin containing dimethylaniline monoxygenase 1): enables, IDA PMID:15144220; IEA; ISS; IBA
- FMO3 (flavin containing dimethylaniline monoxygenase 3): enables, EXP PMID:9536088; IEA; IBA
- FMO2 (flavin containing dimethylaniline monoxygenase 2): enables, IDA PMID:11744609; IEA; IBA
- FMO6P (flavin containing dimethylaniline monoxygenase 6, pseudogene): enables, IEA; IBA
- FMO4 (flavin containing dimethylaniline monoxygenase 4): enables, NAS PMID:1417778; IEA; IBA
- FMO5 (flavin containing dimethylaniline monoxygenase 5): enables, EXP PMID:7872795; IEA; IBA
